Relations of Homo sapiens KCTD18 in curated interaction databases, through Pathway Commons

KCTD18 interacts with APP (BioGRID) [PMID 21244100, 21832049]; CEP89 (BioGRID) [PMID 33961781]; CEP97 (BioGRID) [PMID 30404837]; COPS5 (IntAct/BioGRID) [PMID 21145461]; COPS6 (IntAct/BioGRID) [PMID 21145461, 33961781]; CUL3 (IntAct/BioGRID) [PMID 21145461, 34591642, 35563538]; DDX39B (BioGRID) [PMID 35271311]; LRP1 (IntAct/BioGRID) [PMID 28514442, 33961781]; LRRK2 (IntAct/BioGRID) [PMID 29513927]; MAD2L1BP (BioGRID) [PMID 33961781]; NTF3 (BioGRID) [PMID 33961781]; RBX1 (BioGRID) [PMID 33961781]; SLC39A7 (BioGRID) [PMID 33961781].